GO term: positive regulation of immunoglobulin mediated immune response
Species: Canis lupus familiaris
Database: Gene Ontology annotations
Description: Any process that activates or increases the frequency, rate, or extent of an immunoglobulin mediated immune response.
Identifier: GO:0002891
Synonyms: up regulation of immunoglobulin mediated immune response; up-regulation of immunoglobulin mediated immune response; upregulation of immunoglobulin mediated immune response
Parent terms: is a positive regulation of B cell mediated immunity; is a regulation of immunoglobulin mediated immune response
Regulates: positively regulates immunoglobulin mediated immune response
Child terms with annotated genes: positive regulation of isotype switching (13); positive regulation of immunoglobulin production in mucosal tissue (1)
Aspect: biological process
Evidence codes: IBA biological aspect of ancestor; IEA electronic annotation

Genes annotated directly (3):
- CD226 (CD226 molecule): involved in, IEA
- NECTIN2 (nectin cell adhesion molecule 2): involved in, IBA; IEA
- PVR (PVR cell adhesion molecule): involved in, IEA

Further genes annotated to more specific terms (14):
- C17orf99
- HMCES (5-hydroxymethylcytosine binding, ES cell specific)
- IL4 (interleukin 4)
- KMT5C (lysine methyltransferase 5C)
- MAD2L2 (mitotic arrest deficient 2 like 2)
- MLH1 (mutL homolog 1)
- MSH2 (mutS homolog 2)
- PAXIP1 (PAX interacting protein 1)
- RIF1 (replication timing regulatory factor 1)
- SHLD1 (shieldin complex subunit 1)
- TFRC (transferrin receptor)
- TGFB1 (transforming growth factor beta 1)
- TNFSF13 (TNF superfamily member 13)
- TP53BP1 (tumor protein p53 binding protein 1)
